# PMC4944136-srep28995-s2.xls-ARGFX-gene ARGFX

Organism: Homo sapiens
Source: Enrichr library Rummagene transcription factors
Set type: gene sets mined from supplementary tables of open-access papers
Resource: https://rummagene.com/

Genes (922):
AASS ABCA1 ABCF1 ABLIM1 ACOT8 ACOX2 ACSL3 ACTG1 ACYP2 ADAMTSL3 ADD3 ADGRL2 ADM ADRM1 AEN AFG3L2 AFMID AGAP1 AGPAT4 AGRN AHCYL1 AIF1L AIFM1 AIMP1 AIMP2
AKAP14 AKAP9 AKR1A1 AKTIP ALDH7A1 ALDOA ALDOC ALG3 AMACR AMBRA1 AMPD2 ANKLE2 ANKRD46 ANKRD52 ANKS1A ANXA1 ANXA11 AP1M2 APEX1 APOBEC3B APOBEC3D APOBEC3F APOBEC3G APOBEC3H ARCN1
ARHGAP21 ARHGEF18 ARID3B ARL16 ARL6IP4 ARPC1A ARSK ASAP1 ASL ATAT1 ATG7 ATIC ATP1A1 ATP6V0D1 ATP6V1F ATP8B1 ATXN10 AURKB AZI2 BAG2 BANF1 BASP1 BBS9 BCAS3 BCCIP
BCL2L1 BCL7A BECN1 BEX1 BEX2 BEX3 BEX4 BICD2 BIN3 BLCAP BOLA1 BOLA2 BOLA2B BRCA1 BRD2 BROX BTBD6 BTF3 BUB3 CALB1 CAMKMT CAPG CAPRIN1 CARS2 CASC3
CASP2 CBS CCDC12 CCDC124 CCDC127 CCDC138 CCDC17 CCDC174 CCDC24 CCDC43 CCDC82 CCDC91 CCNC CCNJL CCT6A CCT8 CD320 CD55 CDA CDC123 CDC42EP3 CDCP1 CDH3 CDH4 CDH8
CDK1 CDK10 CDK13 CDK14 CDK2AP2 CELSR3 CENPF CENPS CENPS-CORT CEP128 CHAC1 CHD2 CHGB CHRAC1 CHST9 CIAO2B CIAO3 CIC CILK1 CKAP2 CKB CLDN7 CLNS1A CLTC CNBP
CNNM3 CNOT7 COA3 COQ8A CORO2A COX18 COX20 CRACR2B CRIPT CROT CRYBG2 CSE1L CSPP1 CTNNA1 CTNNA3 CTSA CXCL5 CXCL6 CXCR4 CXXC5 CYB5A CYC1 DAD1 DAGLB DBT
DCLK1 DCTN3 DDIT4 DDX3X DDX5 DENND4B DERA DGCR6 DGCR6L DHX9 DIABLO DIAPH2 DIXDC1 DKC1 DLAT DLD DLST DMKN DNAJA2 DNAJC11 DNAJC18 DNM1L DOHH DPPA4 DTD1
DTX3 DUSP23 DUSP3 EARS2 EDEM2 EEA1 EEF2 EFNA5 EIF1 EIF2A EIF3B EIF3K EIF3L EIF4B EIF4E EIF5A EIF5AL1 ELAVL2 ELK4 ELOB ELP2 EMG1 ENAH ENO1 EPRS1
EPS8L2 ERBB3 ERCC1 ERG28 ERH ERICH5 ETV1 ETV5 EWSR1 EXOSC7 EXOSC8 EZR F3 FAAH FABP3 FABP7 FADS2 FAF1 FAM133A FAM133B FAM174B FANCI FBXL12 FBXL6 FBXO36
FBXO46 FBXW7 FCGRT FKBP2 FKBP8 FLAD1 FLII FLNB FLVCR1 FOXH1 FRAT2 FTL FXR1 FZD7 GABARAPL1 GABARAPL3 GABRB3 GADD45A GADD45GIP1 GARIN5A GATD1 GCHFR GDE1 GEMIN5 GFPT1
GFPT2 GGPS1 GGT1 GGT2P GGT3P GGTLC1 GGTLC2 GGTLC3 GHITM GIGYF2 GJA1 GLT8D1 GMFB GNAI2 GNAS GNG5 GNG5B GNL1 GNPTAB GOLT1B GORASP2 GPBP1L1 GPI GPN2 GPR87
GPX4 GPX8 GRB10 GRB2 GRHPR GRIA3 GRTP1 GSKIP GSTO1 GTPBP1 GTSE1 H1-1 H1-2 H1-4 H2BC11 H2BC26 H3-3A H3-5 H3C13 H3C14 H3C15 H3C2 HAS2 HAX1 HCFC1R1
HDAC2 HDHD2 HELLS HES1 HESX1 HK1 HMOX1 HNRNPD HNRNPU HNRNPUL1 HPDL HSF1 HSP90AA1 HSP90AA4P HSPA4 HSPA8 HSPH1 HTATIP2 HTRA4 HUWE1 HYPK ID2 ID3 IFITM1 IFITM3
IFRD1 IGF1R IGF2BP1 IGF2BP2 IGFBP6 ITGA3 ITGAE ITSN1 IZUMO2 JMJD1C KAT7 KCMF1 KCNT2 KCTD10 KDELR2 KDM1A KDM2B KDR KHK KIAA0040 KIAA0825 KIAA1328 KIF18A KIF1A KIF24
KIN KLHL25 KLHL28 KNOP1 KRT18 KRTCAP2 KRTCAP3 KTN1 LACTB LAD1 LAMA4 LAMC1 LANCL2 LARP1 LENG1 LIAS LIMA1 LIMCH1 LMO4 LONP1 LPCAT3 LRP10 LRRC49 LRRC59 LSG1
LSM10 LSM12 LUZP1 LYPD1 LYRM1 LYRM2 MAD2L2 MAGEE1 MAN2B2 MANF MAP1B MAP2K4 MBTPS1 MCRIP1 MCRS1 MDK MED1 MED16 MED18 MED20 MED7 MEIS3 MEIS3P1 MEIS3P2 MEMO1
METTL25 MGST2 MICA MICAL1 MICB MICU1 MIIP MIX23 MLF2 MPHOSPH6 MRPL17 MRPL35 MRPL37 MRPL9 MRPS24 MRPS25 MRPS30 MSL3 MT1X MT2A MTAP MTG1 MTLN MUC20 MVD
MYH9 MYL6 MYO1C NAA11 NANS NAPA NATD1 NAV2 NAV3 NAXE NCBP2 NCBP2L NCDN NDC80 NDUFA1 NDUFA6 NDUFAF2 NDUFB10 NDUFS3 NECAP1 NEFM NELFCD NFE2L1 NFKBIB NFRKB
NIBAN1 NIP7 NIT2 NME6 NODAL NOLC1 NOP14 NOP16 NOP2 NOP53 NPC2 NPM1 NPY NQO1 NRIP3 NSA2 NSDHL NSMCE1 NT5C NT5DC2 NTHL1 NUBP1 NUCB1 NUCLEOLIN NUDC
NUDT12 NUDT2 NUDT4 NUDT5 NUDT9 NXF1 OGG1 ORAI1 ORC1 ORC4 OSBPL8 OSGEP OTX2 PAICS PAK2 PAM16 PCCB PCDHA11 PCK2 PCSK5 PDE6G PDIA6 PDLIM1 PDPK1 PDPK2P
PDPN PEF1 PERP PFN2 PHACTR2 PHAX PHC2 PHF20 PHGDH PHLDA1 PI4KB PIAS1 PIGN PISD PITPNC1 PKM PKMYT1 PLA2G3 PLAA PLAC8L1 PLD2 PLEKHA5 PLIN2 PLIN3 PLK1
PLOD3 PLPPR4 PLSCR1 PLXNB1 PMAIP1 PML PMPCA PNP POLD2 POLG2 POLR2A POLR2E POLR3D POLR3GL POLR3K PPIG PPP1R15A PPP6R2 PPT1 PQBP1 PRDM15 PRDX2 PRICKLE1 PRKAR1B PRKX
PRKY PRORP PRPF38B PRR14L PSIP1 PSMA7 PSMD1 PSMD10 PSMD11 PSME3IP1 PSMF1 PSMG1 PSMG3 PSMG4 PTBP2 PTGES3 PTGR1 PTMS PTPN11 PTPN14 PTPRG PTRH2 PTS PTTG1 PTTG2
PTTG3P PUDP PUF60 PUM3 PYGL PYROXD1 RAB1A RAB3B RAB3C RAB3IP RABGGTA RALBP1 RANGAP1 RAP1B RAP1BL RAP2B RBBP4 RBFOX2 RBIS RBM10 RBM25 RBM27 RBM39 RBM5 RBPJ
RELB RERE RESF1 REXO2 RFC1 RFFL RGS16 RGS2 RHNO1 RHOC RHOG RIMKLA RIMKLB RIOK1 RMDN1 RND2 RNF187 RNF34 RNF41 RNH1 ROGDI ROMO1 ROR1 RP9 RPAP1
RPAP3 RPIA RPL18A RPL21 RPL22 RPL24 RPL3 RPL4 RPS21 RPS3 RPS4X RPS6KA1 RPS8 RRAS2 RSL1D1 RSRC1 RSRC2 RTF2 RTL8A RTL8B RTL8C RUVBL2 RYBP S100A10 S100PBP
SACK1H SARAF SARDH SBF1 SCAF1 SCAMP3 SCLY SCN9A SCNN1A SCO2 SCRIB SDHAF2 SEC23IP SEC24C SEC31A SEC63 SEPHS2 SEPTIN9 SERBP1 SERINC3 SERPING1 SERTAD1 SETD4 SETD5 SF3B5
SFPQ SFRP1 SFSWAP SGCB SGPL1 SGSM1 SH3BGRL2 SH3KBP1 SHOC2 SHTN1 SIGIRR SLC1A5 SLC25A23 SLC27A4 SLC2A14 SLC2A3 SLC35A2 SLC35B4 SLC39A3 SLC4A1AP SLC50A1 SLC66A1 SLC7A1 SLC7A5 SLC7A8
SLCO3A1 SLFN12 SLFN12L SMAP1 SMARCA4 SMG5 SMG6 SMG9 SMIM11 SMIM29 SNRNP25 SNRPA SNRPN SNURF SON SORD SOX11 SOX4 SPATA33 SPCS3 SPIDR SPTLC2 SRRM1 SRSF12 SSRP1
ST14 STEEP1 STIL STIP1 STK16 STK38 STX16 SUGP2 SUMO2 SUPT4H1 SV2A SVIP SYF2 TACC3 TAF12 TAF1D TAGLN3 TALDO1 TBC1D13 TBC1D22A TBC1D7 TCAF1 TCEAL3 TCEAL5 TCTN1
TENM3 TENT4B TERF2IP TFAP2C TFPI2 THAP7 THNSL1 THRAP3 THTPA TIMCC TIMM50 TIMM9 TIMP1 TIMP4 TLCD1 TLCD3A TM2D2 TM7SF3 TMA16 TMA7 TMA7B TMBIM6 TMED3 TMEM106C TMEM108
TMEM138 TMEM158 TMEM167A TMEM179B TMEM242 TMEM41B TMPO TMPRSS11E TNNC1 TNNT1 TNRC6A TOLLIP TOP1MT TPK1 TPM3 TPM4 TPRN TRAK1 TRDN TRIM24 TRIM28 TRIML2 TRIP6 TRMT1 TRMT10B
TRPC4AP TRUB2 TSPAN14 TSPAN6 TTC1 TTI2 TUBA1C TUBB2B TUBG1 TUFM TXNIP TXNL1 TXNL4A UBAP2L UBE2D2 UBE2H UBE2L3 UBE2L5 UBE4A UBL5 UBQLN1 UBXN11 UBXN2A UBXN6 UIMC1
UPF2 UPP1 UQCR11 UQCRB USP12 USP20 USP22 USP39 UTRN UXS1 UXT VANGL1 VDAC1 VEGFA VEPH1 VIM VIRMA VMA22 VPS37C VRTN WDR1 WDR18 WDR41 WDR43 WDR72
WDR74 WIZ XKR4 XRCC1 YIPF6 YWHAB YWHAE YWHAZ ZBTB1 ZBTB35 ZBTB6 ZC3H13 ZC3H14 ZCCHC8 ZDHHC24 ZFAND2B ZFAND5 ZFPL1 ZGRF1 ZIC2 ZMIZ2 ZMYM3 ZNF117 ZNF202 ZNF267
ZNF277 ZNF281 ZNF32 ZNF408 ZNF423 ZNF490 ZNF593 ZNF595 ZNF708 ZNF716 ZNF718 ZNF726 ZNF728 ZNF732 ZNF771 ZNF787 ZNF836 ZNF841 ZNF90 ZNRF1 ZYX ZZZ3

Study: PMC4944136
